# SWI/SNF complex

Organism: Danio rerio
Source: Gene Ontology annotations
Aspect: cellular component
Evidence codes: IBA biological aspect of ancestor; IEA electronic annotation; ISS sequence or structural similarity

A SWI/SNF-type complex that contains 8 to 14 proteins, including both conserved (core) and nonconserved components; contains the ATPase product of the yeast SNF2 or mammalian SMARCA4/BAF190A/BRG1 gene, or an ortholog thereof.

Genes annotated directly (7):
- arid1aa (AT-rich interaction domain 1Aa): part of, IEA; IBA
- arid1ab (AT-rich interaction domain 1Ab): part of, IEA; IBA
- arid1b (AT-rich interaction domain 1B): part of, IEA; IBA
- bcl11ab (BCL11 transcription factor A b): part of, IEA
- bcl11ba (BCL11 transcription factor B a): part of, IEA
- bcl11bb (BCL11 transcription factor B b): part of, IEA
- dpf3 (double PHD fingers 3): part of, ISS PMID:18765789

Genes annotated directly: part of, IBA; IEA (6):
smarcd3a actl6a smarcc1a smarcd2 smarcd3b smarcc2

Genes annotated directly: part of, IBA (4):
- bicra (BRD4 interacting chromatin remodeling complex associated protein)
- bicral (BICRA like chromatin remodeling complex associated protein)
- pbrm1 (polybromo 1)
- smarce1 (SWI/SNF related BAF chromatin remodeling complex subunit E1)

Identifier: GO:0016514
Synonyms: SWI-SNF complex
Parent terms: is a SWI/SNF superfamily-type complex
